Organism: Rattus norvegicus
Source: Rat Genome Database disease ontology annotations
Evidence codes: ISO sequence orthology

Genes annotated directly (1):
- Wdr19 (WD repeat domain 19): ISO from OMIM; ISO from ClinVar PMID:16199547; ISO PMID:22228095

Disease: cranioectodermal dysplasia 4
A cranioectodermal dysplasia that has material basis in compound heterozygous mutation in the WDR19 gene on chromosome 4p14.
Identifier: DOID:0080806
Synonyms: CED4
Parent terms: is a cranioectodermal dysplasia
